Disease: smallpox
Species: Saccharomyces cerevisiae S288C
Database: Alliance of Genome Resources disease annotations
Description: A viral infectious disease that results in infection located in skin, has material basis in Variola virus (Orthopoxvirus variola), which is transmitted by droplets from oral, nasal or pharyngeal mucosa, transmitted by contact with the body fluids, or transmitted by fomites. The infection results in formation of lesions, first on the face, hands and forearms and later on the trunk.
Identifier: DOID:8736
Synonyms: variola; variolas
Parent terms: is a milker's nodule; is a Viral Skin Diseases
Evidence codes: IEA electronic annotation

Associated genes (2):
- MET13 (methylenetetrahydrofolate reductase (NAD(P)H) MET13): implicated via orthology, IEA based on MTHFR (Hsa)
- MET12 (methylenetetrahydrofolate reductase (NAD(P)H) MET12): implicated via orthology, IEA based on MTHFR (Hsa)
